# K-562

Organism: Homo sapiens
Source: Enrichr library DepMap CRISPR GeneDependency CellLines 2023
Set type: genes whose CRISPR knockout reduces the fitness of a cancer cell line
Resource: https://depmap.org/

Genes (476):
AARS2, ABL1, ACSL3, ADSS2, AHCYL1, AIFM3, ALDH18A1, ALOX5, ANAPC13, ANAPC7, ANTXRL, ARHGEF5, ARID5A, ASF1A, ATF7, ATIC, ATP1B3, ATP5MG, ATP6V0A1, BAG6, BBLN, BCR, C1QBP, C22orf39, C9orf78,
CA5A, CACYBP, CAD, CAMLG, CAPN9, CARS2, CBX1, CCDC116, CCDC12, CCDC137, CCDC74A, CCDC74B, CCNC, CCT8L2, CD101, CDC25A, CDC25B, CDK13, CDK8, CDS2, CEP170, CERS2, CHCHD3, CHKA, CHTF8,
CHTOP, CIAO2A, CIART, CIMAP3, CIRSR, CLPP, CLPX, CMAS, CMC1, CMIP, CNN2, CNOT9, COA3, COA5, COA7, COMT, COQ2, COX10, COX11, COX15, COX18, COX4I1, COX5B, COX6B1, COX6C,
COXFA4, CPNE7, CRAMP1, CSDE1, CSPG5, CTC1, CYB5B, CYC1, CYP2A13, DARS2, DCPS, DEPDC1, DGCR2, DGCR6L, DHODH, DHX30, DHX35, DIAPH1, DLD, DLST, DMRTA2, DNAAF5, DNAJA1, DNAJB13, DNAJC19,
DNLZ, DOLK, DSCC1, E2F3, EARS2, EDC4, EED, EFR3A, EIF5AL1, ELF2, ELOA, ELOF1, EMC4, ENDOG, ENO1, EPC2, ESRRA, F2R, FAM117A, FAM50A, FAM78A, FARS2, FASTKD4, FASTKD5, FBLIM1,
FBXL5, FGD5, FIBCD1, FKBP1A, FLII, FLVCR1, FNDC7, FOXK1, FPGS, GAB2, GALE, GART, GATA1, GATAD2A, GCSH, GFM1, GLRX5, GMNN, GNAZ, GOLGA6L6, GOLGA8M, GOLGA8R, GP1BB, GPAT2, GPATCH1,
GPC5, GSTM3, GTPBP8, H1-2, H2AC21, H2AC7, H3-4, HARS2, HCN2, HCRTR1, HDHD5, HEXIM1, HIGD2A, HK2, HMGN1, HNRNPA1, HNRNPA2B1, HNRNPD, HNRNPR, HSD17B10, HSF1, HUS1, HYDIN, IDH3A, IGLON5,
IGSF3, IL22RA1, IMMT, IMPDH2, INHBE, INPPL1, INTS14, IPPK, ITM2B, ITPK1, KAT2A, KCNA10, KCNK4, KCTD10, KCTD5, KHSRP, KIAA1143, KRAS, KRTAP10-9, LAMC3, LARS2, LCMT1, LDB1, LDLR, LENG1,
LENG8, LGALS9B, LIMD2, LIPT1, LLPH, LMO2, LST1, MAP2K2, MAPK1, MARCHF6, MBTD1, MBTPS2, MCUR1, MDC1, MED15, MED19, MED23, MED24, MED25, MEN1, METTL17, MEX3A, MICALL1, MICOS10, MIPEP,
MIX23, MPPE1, MPV17L2, MRGPRX3, MRM2, MRM3, MRPL12, MRPL13, MRPL14, MRPL15, MRPL16, MRPL17, MRPL18, MRPL19, MRPL2, MRPL22, MRPL23, MRPL24, MRPL28, MRPL3, MRPL44, MRPL46, MRPL47, MRPL50, MRPL51,
MRPL58, MRPL9, MRPS15, MRPS18B, MRPS2, MRPS25, MRPS26, MRPS27, MRPS28, MRPS31, MRPS6, MRPS7, MRPS9, MTA2, MTERF3, MTG1, MTHFD1, MTRFR, MXRA7, MYB, MYBL2, MYBPHL, MYO1H, MYO3B, NALF1,
NAMPT, NBPF3, NCOA4, NDE1, NDUFA10, NDUFA13, NDUFA2, NDUFA6, NDUFA8, NDUFA9, NDUFAF3, NDUFB4, NDUFB5, NDUFC1, NDUFS1, NDUFS2, NDUFS3, NDUFV1, NMNAT1, NOA1, NONO, NPEPPS, NRBF2, NSUN4, NUTM2A,
NXT1, OLA1, OLFML3, OR1D5, OR4C46, OR4K1, OR4N2, OR4N5, OR6C6, OR7G2, OR8A1, OTUD5, PARL, PARS2, PATL1, PBX2, PDCD6, PDE12, PEDS1, PET117, PFAS, PITPNM1, PITRM1, PLCB3, PNRC2,
POLE3, POTEM, PPCDC, PPCS, PPM1F, PPP2R2A, PPT2, PRAMEF18, PRDM10, PRKAG1, PRORP, PRUNE1, PTCD1, PTPN1, PTPN20, PTPRU, PTTG1, QRFP, QRICH1, QRSL1, RAB7A, RANBP1, RANBP3, RARS2, RASGRP2,
RBM18, RC3H1, RCC1L, RCOR1, REM1, REXO2, RFFL, RFK, RHOA, RIMBP3, RIPK3, RNF168, RPIA, RPRD1B, RPRD2, RPUSD3, RPUSD4, RSPH14, RTN3, RTN4R, SCAF1, SCAF8, SDF2L1, SDHAF2, SDHB,
SEPTIN5, SETDB1, SHOC2, SIRT4, SLC16A1, SLC16A5, SLC20A1, SLC25A1, SLC25A38, SLC25A41, SLC25A5, SLC25A51, SLC2A1, SLC30A9, SLC35A1, SLC7A5, SLFNL1, SMARCA4, SMARCD1, SMCHD1, SNAP29, SNRPA, SOS1, SP1, SP3,
SPAG5, SPINT1, SREBF1, SRSF4, SSBP1, SSBP3, STAG2, STARD7, STAT5B, STEEP1, STIP1, STN1, STRC, SUCLA2, TADA2A, TADA3, TAF13, TAF5L, TAF6L, TAFAZZIN, TBX1, TEN1, TFAP4, TFB1M, THAP5,
TIMM8A, TOP3B, TRIM28, TRMT10C, TRMT2A, TRNAU1AP, TRUB2, TSLIG3B, TSPYL5, TSSK2, TUBB4A, TUBG2, TUFM, TWNK, TYRO3, UBE2J2, UBE2S, UBE2Z, UBE3D, UBR2, UBR5, UCN, UMPS, UPK1A, UQCR10,
UQCR11, UQCRB, UQCRQ, USP1, USP18, VPS26A, VPS52, VPS54, WARS2, WDR45B, WDR48, WDTC1, WRAP73, YDJC, YPEL1, YTHDF2, ZBTB39, ZC3H13, ZDHHC8, ZEB2, ZFAND5, ZFP36L2, ZNF273, ZNF593, ZNHIT1,
ZP3
